Set: EIF2AK3
Organism: Homo sapiens
Source: Harmonizome dataset KEA Substrates of Kinases
Set type: kinase
Association: substrate-kinase associations from low-throughput or high-throughput phosphoproteomics data
Measurement: association by data aggregation
eukaryotic translation initiation factor 2-alpha kinase 3. The protein encoded by this gene phosphorylates the alpha subunit of eukaryotic translation-initiation factor 2 (EIF2), leading to its inactivation, and thus to a rapid reduction of translational initiation and repression of global protein synthesis. It is a type I membrane protein located in the endoplasmic reticulum (ER), where it is induced by ER stress caused by malfolded proteins. Mutations in this gene are associated with Wolcott-Rallison syndrome. [provided by RefSeq, Jan 2010] (NCBI Entrez Gene Database, 9451)
Link: http://www.ncbi.nlm.nih.gov/gene/9451

Genes (4):
IKBKB, EIF2AK3, EIF2A, EIF2S1
